Gene list: Prostaglandin Synthesis and Regulation(Mus musculus)
Species: Mus musculus (genes given as human orthologs)
Database: Harmonizome dataset WikiPathways Pathways
Link: http://www.wikipathways.org/instance/WP374_r69204
Set type: pathway

Genes (30):
ANXA1, ANXA2, ANXA3, ANXA4, ANXA5, ANXA6, CYP11A1, EDN1, EDNRA, EDNRB, HPGD, HSD11B1, HSD11B2, PLA2G4A, PRL, PTGDR, PTGDS, PTGER1, PTGER2, PTGER3, PTGER4, PTGFR, PTGIR, PTGIS, PTGS1,
PTGS2, S100A10, S100A6, SCGB1A1, TBXAS1
